Set: KIAA1549 human tf ARCHS4 coexpression
Species: Homo sapiens
Database: Enrichr library ARCHS4 TFs Coexp
Set type: genes whose expression correlates most with the named gene across public RNA-seq samples
Resource: http://amp.pharm.mssm.edu/archs4

Genes (299):
ABI2 AC007906.1 ADAMTSL3 ADCY1 ADD2 ADGRL1 ADGRL3 AGAP1 AKAP6 AKAP9 AKT3 ANK2 ANK3 ANKS1B AP3B2 APC APC2 ARHGAP21 ARHGEF7 ARHGEF9 ARK2C ARL10 ARNT2 ASXL3 ATAT1
ATCAY ATP8A2 AUTS2 BASP1 BCL9 BEX1 BHLHE22 BRSK2 C14orf132 C3orf70 CACNA1B CACNA1E CACNA2D1 CAMSAP1 CAMSAP2 CAMTA1 CCDC184 CCDC88A CDH2 CDH4 CDK5R1 CDKL5 CELF3 CELF4 CELF5
CELSR3 CEP170 CEP89 CHD7 CHL1 CHRNA7 CHRNB2 CLASP1 CNTFR CRACD CRMP1 CSMD2 CSRNP3 CTNND2 CUX2 DAAM1 DCC DCHS1 DCLK1 DCLK2 DCX DISP2 DISP3 DLG2 DLG5
DOCK7 DPYSL2 DPYSL3 DPYSL4 DPYSL5 DRAXIN ELAVL2 ELAVL3 ELAVL4 ENC1 EPHA5 FARP1 FAT3 FAXC FBXL2 FIMP1 FNBP1L FOXG1 FRMD4A FRRS1L FSD1L FSIP2 FUT9 FZD3 GABRB3
GAP43 GDAP1L1 GNG2 GNG4 GPC2 GPM6A GPR137C GPR161 GPR173 GRIA2 GRIK2 GRIN2B GRM7 GSK3B GSTA4 HECW1 HES6 HUNK IFT81 IGSF3 IL17RD INA INSM2 INTU IRGQ
ITSN1 JAKMIP2 JPH4 JPT1 KALRN KATNAL1 KCNQ3 KHDRBS3 KIAA0408 KIAA1549L KIDINS220 KIF1B KIF21A KIF3A KIF3C KIF5C KLHL35 LHX5 LRCH2 LRP8 LRRC49 LRRC7 LSAMP MAGED4 MAGED4B
MAGI1 MAGI2 MAP1B MAP2 MAP6 MAPK8 MAPT MARCKSL1 MATCAP1 MATCAP2 MBD5 MEX3A MGAT4C MLLT11 MPDZ MSI2 MTCL2 MYEF2 MYT1 MYT1L NALF1 NAV1 NAV3 NBEA NCAM1
NCAN NCOA6 NEDD4L NETO2 NFASC NKAIN1 NLGN3 NMNAT2 NOVA1 NPAS3 NREP NSG2 NTM NTRK3 NUDT3 NWD2 PAK3 PAK5 PBX1 PCDH19 PCDHA14 PCDHGB3 PCLO PEX5L PFN2
PGAP1 PGM2L1 PHF21B PIK3R3 PLEKHA5 PLXNA2 PLXNA4 POU3F2 POU3F3 PPFIA2 PRR36 PSD2 PTCH1 PTPRD PTPRO PTPRS PTPRT R3HDM1 RASAL2 RBFOX2 RFX3 RGMA RGS8 RIMKLB RND2
RNFT2 ROBO1 ROBO2 RP11-21G15.1 RP11-382A20.3 RP11-454P7.1 RP11-484L7.2 RP11-54D18.4 RP3-403A15.5 RSF1 RTN4 RUFY3 RUNDC3B RUNX1T1 SBK1 SCN2A SCN3A SCN3B SCRT1 SEPTIN3 SETBP1 SHC3 SHISA9 SLIT1 SLITRK1
SOBP SOX11 SOX12 SOX4 SPIN4 SPIRE2 SRGAP1 SRGAP3 ST8SIA2 STMN1 STMN2 STMN4 STOX2 SYT11 TANC2 TCAF1 TCF4 TENM3 TENM4 TLCD3B TMEM108 TMEM178B TMEM35A TNRC6C TREH
TRIM2 TRIM36 TRIM67 TUB TUBA1A TUBB2B UBE2QL1 UCHL1 VANGL2 XKR4 XPR1 ZBTB8B ZC2HC1A ZFTA ZNF292 ZNF445 ZNF462 ZNF532 ZNF605 ZNF608 ZNF618 ZNF621 ZNF704 ZNF793
